uterine corpus cancer
Homo sapiens, Harmonizome dataset DISEASES Text-mining Gene-Disease Association Evidence Scores

A uterine cancer that is located_in the uterine corpus. (Human Disease Ontology, DOID_9460)

Set type: disease
Association: gene-disease associations from automated text-mining of biomedical literature
Measurement: association by text-mining

Genes (46):
- B3GALT4 (beta-1,3-galactosyltransferase 4)
- CD109 (CD109 molecule)
- TP53 (tumor protein p53)
- FFAR4 (free fatty acid receptor 4)
- ERBB2 (erb-b2 receptor tyrosine kinase 2)
- SMUG1 (single-strand-selective monofunctional uracil-DNA glycosylase 1)
- PGR (progesterone receptor)
- TGFBR3 (transforming growth factor beta receptor 3)
- COX8A (cytochrome c oxidase subunit 8A)
- XRCC2 (X-ray repair cross complementing 2)
- PEG10 (paternally expressed 10)
- ESR2 (estrogen receptor 2)
- ESR1 (estrogen receptor 1)
- TNFRSF21 (TNF receptor superfamily member 21)
- GPER1 (G protein-coupled estrogen receptor 1)
- REEP5 (receptor accessory protein 5)
- GNRHR (gonadotropin releasing hormone receptor)
- SMAD2 (SMAD family member 2)
- JPT1 (Jupiter microtubule associated homolog 1)
- PIK3CA (phosphatidylinositol-4,5-bisphosphate 3-kinase catalytic subunit alpha)
- GP5 (glycoprotein V platelet)
- C1QBP (complement C1q binding protein)
- CSF3 (colony stimulating factor 3)
- CALD1 (caldesmon 1)
- EGFR (epidermal growth factor receptor)
- TGFBR1 (transforming growth factor beta receptor 1)
- VEGFA (vascular endothelial growth factor A)
- BMI1 (BMI1 proto-oncogene, polycomb ring finger)
- AFP (alpha fetoprotein)
- PDGFRB (platelet derived growth factor receptor beta)
- DNAI1 (dynein axonemal intermediate chain 1)
- HRAS (HRas proto-oncogene, GTPase)
- NANOG (Nanog homeobox)
- RB1 (RB transcriptional corepressor 1)
- TGFB1 (transforming growth factor beta 1)
- SMAD3 (SMAD family member 3)
- SOX2 (SRY-box transcription factor 2)
- TGFBR2 (transforming growth factor beta receptor 2)
- PAX2 (paired box 2)
- CDH1 (cadherin 1)
- TYMP (thymidine phosphorylase)
- TGFB2 (transforming growth factor beta 2)
- NKX2-1 (NK2 homeobox 1)
- SMAD4 (SMAD family member 4)
- MMP7 (matrix metallopeptidase 7)
- AR (androgen receptor)
